Organism: Drosophila melanogaster
Source: Alliance of Genome Resources disease annotations
Evidence codes: IEA electronic annotation

Associated genes (19):
- CG11406 (uncharacterized protein): implicated via orthology, IEA based on Lipa (Mmu)
- CG11598 (uncharacterized protein): implicated via orthology, IEA based on Lipa (Mmu)
- CG11600 (uncharacterized protein): implicated via orthology, IEA based on Lipa (Mmu)
- CG11608 (uncharacterized protein): implicated via orthology, IEA based on Lipa (Mmu)
- CG18284 (uncharacterized protein): implicated via orthology, IEA based on Lipa (Mmu)
- CG18301 (uncharacterized protein): implicated via orthology, IEA based on LIPA (Hsa), Lipa (Mmu)
- CG18302 (uncharacterized protein): implicated via orthology, IEA based on Lipa (Mmu)
- CG2772 (uncharacterized protein): implicated via orthology, IEA based on Lipa (Mmu)
- CG31089 (uncharacterized protein): implicated via orthology, IEA based on LIPA (Hsa), Lipa (Mmu)
- CG31091 (uncharacterized protein): implicated via orthology, IEA based on Lipa (Mmu)
- CG31871 (uncharacterized protein): implicated via orthology, IEA based on LIPA (Hsa), Lipa (Mmu)
- CG3635 (uncharacterized protein): implicated via orthology, IEA based on Lipa (Mmu)
- CG6753 (uncharacterized protein): implicated via orthology, IEA based on Lipa (Mmu)
- CG7329 (uncharacterized protein): implicated via orthology, IEA based on LIPA (Hsa), Lipa (Mmu)
- CG8093 (uncharacterized protein): implicated via orthology, IEA based on LIPA (Hsa), Lipa (Mmu)
- Lip1 (Lipase 1): implicated via orthology, IEA based on Lipa (Mmu)
- Lip3 (Lipase 3): implicated via orthology, IEA based on LIPA (Hsa), Lipa (Mmu)
- Lip4 (Lipase 4): implicated via orthology, IEA based on LIPA (Hsa), Lipa (Mmu)
- mag (magro): implicated via orthology, IEA based on Lipa (Mmu)

Disease: Wolman disease
A lysosomal acid lipase deficiency characterized by infantile onset of rapidly progressive accumulation of cholesteryl esters and triglycerides throughout the body, resulting in hepatosplenomegaly, severe malnutrition, jaundice, vomiting, diarrhea, steatorrhea. Death usually occurs within the first year of life.
Identifier: DOID:14497
Synonyms: acid cholesteryl ester hydrolase deficiency, Wolman type; acid esterase deficiency; acid lipase deficiency; acute infantile lysosomal acid lipase deficiency; complete cholesterol ester hydrolase deficiency; complete lysosomal acid lipase deficiency
Parent terms: is a lysosomal acid lipase deficiency; is a Infant, Newborn, Diseases
